Organism: Homo sapiens
Source: Enrichr library GO Molecular Function 2026
Set type: genes annotated to a Gene Ontology molecular function
Resource: http://www.geneontology.org/

Genes (11):
- C1QBP (complement C1q binding protein)
- GTPBP10 (GTP binding protein 10)
- GUF1 (GTP binding elongation factor GUF1)
- MALSU1 (mitochondrial assembly of ribosomal large subunit 1)
- MIEF1 (mitochondrial elongation factor 1)
- MPV17L2 (MPV17 mitochondrial inner membrane protein like 2)
- NDUFAB1 (NADH:ubiquinone oxidoreductase subunit AB1)
- OXA1L (OXA1L mitochondrial inner membrane insertase)
- TACO1 (translational activator of cytochrome c oxidase I)
- TMEM223 (transmembrane protein 223)
- UQCC5 (ubiquinol-cytochrome c reductase complex assembly factor 5)

Gene set: Mitochondrial Ribosome Binding (GO:0097177)
